Gene list: TG(18:4(6Z,9Z,12Z,15Z)/15:0/20:4(8Z,11Z,14Z,17Z))
Species: Homo sapiens
Database: Harmonizome dataset HMDB Metabolites of Enzymes
Link: http://www.hmdb.ca/metabolites/HMDB55364
Set type: metabolite
Association: protein-metabolite associations by manual literature curation
Measurement: association by literature curation

Genes (34):
APOA1, APOA4, APOA5, APOB, APOC3, APOE, CD36, CEL, CES1, CETP, CPT1A, CPT1B, CPT2, DGAT1, DGAT2, LIPA, LIPC, LIPE, LIPF, LIPG, LPL, MGLL, MOGAT1, MOGAT2, MOGAT3,
MTTP, P4HB, PLB1, PNLIP, PNLIPRP1, PNLIPRP2, PNPLA3, PNPLA4, SLC27A1
